Organism: Homo sapiens
Source: miEAA, GO Annotations indirect mature

microRNAs (10):
hsa-miR-148b-3p, hsa-miR-4538, hsa-miR-128-3p, hsa-miR-218-5p, hsa-miR-941, hsa-miR-4742-3p, hsa-miR-192-5p, hsa-miR-4453, hsa-miR-4999-5p, hsa-miR-27b-5p

microRNA set: positive regulation of P-type sodium:potassium-exchanging transporter activity (GO:1903408)
